Lathyrus ochrus: curated Gene Ontology annotations
Source: UniProt-GOA
Evidence codes: IPI physical interaction

protein binding (molecular function, GO:0005515)
- P12307 (Mannose/glucose-specific lectin alpha 2 chain): enables, IPI with UniProtKB:P04122 PMID:8069634
- P04122 (Lectin beta-1 and beta-2 chains): enables, IPI with UniProtKB:P12307 PMID:8069634
